# PMC4836301-srep24666.nxml--P53_pathway_TP53

Organism: Homo sapiens
Source: Harmonizome dataset Rummagene Transcription Factor Associations 2026
Set type: transcription factor
Association: gene-transcription factor associations from automated text-mining of biomedical literature
Measurement: association by text-mining

Genes (23):
RPS6KA2, CASP3, PIK3CB, PRKCA, CDKN2A, PRKCB, CCND1, ADGRB1, PIK3CD, STK11, PIK3R3, TP73, GTSE1, RPS6KA1, AKT3, EIF4E2, TSC2, CCND3, PRKCG, INS, PDPK1, RPTOR, CASP9

Study: PMC4836301
